Phenotype: metabolic acidosis
Species: Rattus norvegicus
Database: Rat Genome Database, Mammalian Phenotype annotations
Description: decreased pH and bicarbonate concentration in tissues and/or body fluids caused when the body produces too much acid or when the kidneys are not removing enough acid from the body, as in diarrhea or in kidney disease
Identifier: MP:0012551
Parent terms: is a acidosis

Genes whose perturbation gives this phenotype (1):
- Kcnj16 (potassium inwardly-rectifying channel, subfamily J, member 16): PMID:30605394
